Organism: Canis lupus familiaris
Source: Gene Ontology annotations
Aspect: molecular function
Evidence codes: IBA biological aspect of ancestor; IEA electronic annotation

Genes annotated directly (1):
- SMPD1: enables, IBA; IEA

GO term: acid sphingomyelin phosphodiesterase activity
Catalysis of the reaction: H2O + sphingomyelin = ceramide + choline phosphate + H+ in an acidic environment.
Identifier: GO:0061750
Synonyms: acid sphingomyelinase
Parent terms: is a sphingomyelin phosphodiesterase activity
